Organism: Mus musculus
Source: Enrichr library MGI Mammalian Phenotype Level 4 2024
Set type: genes associated with a phenotype
Resource: http://www.informatics.jax.org/

Genes (19):
Pak2, Arx, Maged1, Cdkl5, Map6, Dlgap4, Lrfn2, Fmr1, Iqsec2, Grin2b, Syngap1, Grin1, Shank3, Slc6a4, Crtc1, Cntnap2, Eid1, Tcf4, Elfn2

Gene set: Social Withdrawal MP:0001361
